Aggressive systemic mastocytosis ORPHA:98850
Homo sapiens, Enrichr library Orphanet Augmented 2021

Set type: genes associated with a disease
Resource: http://www.orphadata.org/

Genes (105):
- AC006946
- AC093162
- ACTR2 (actin related protein 2)
- ADCY7 (adenylate cyclase 7)
- APAF1 (apoptotic peptidase activating factor 1)
- ARID1A (AT-rich interaction domain 1A)
- ASXL1 (ASXL transcriptional regulator 1)
- ASXL2 (ASXL transcriptional regulator 2)
- ATM (ATM serine/threonine kinase)
- ATP5PDP4 (ATP synthase peripheral stalk subunit d pseudogene 4)
- ATXN7 (ataxin 7)
- BAZ1A (bromodomain adjacent to zinc finger domain 1A)
- BAZ2A (bromodomain adjacent to zinc finger domain 2A)
- BNIP3P11 (BCL2 interacting protein 3 pseudogene 11)
- BTAF1 (B-TFIID TATA-box binding protein associated factor 1)
- CALM2P2 (calmodulin 2 pseudogene 2)
- CASP2 (caspase 2)
- CASP8 (caspase 8)
- CBL (Cbl proto-oncogene)
- CDC14A (cell division cycle 14A)
- CDK12 (cyclin dependent kinase 12)
- CEP135 (centrosomal protein 135)
- CHD1 (chromodomain helicase DNA binding protein 1)
- CNTRL (centriolin)
- CREBBP (CREB binding lysine acetyltransferase)
- DCLRE1C (DNA cross-link repair 1C)
- EBLN2 (endogenous Bornavirus like nucleoprotein 2)
- EDEM1 (ER degradation enhancing alpha-mannosidase like protein 1)
- ELF1 (E74 like ETS transcription factor 1)
- ELF4 (E74 like ETS transcription factor 4)
- ELOCP19 (elongin C pseudogene 19)
- EP300 (EP300 lysine acetyltransferase)
- FNBP4 (formin binding protein 4)
- GCNT7 (glucosaminyl (N-acetyl) transferase family member 7)
- GFI1 (growth factor independent 1 transcriptional repressor)
- HNRNPA1P49 (heterogeneous nuclear ribonucleoprotein A1 pseudogene 49)
- IKBKB (inhibitor of nuclear factor kappa B kinase subunit beta)
- INO80 (INO80 complex ATPase subunit)
- IQGAP1 (IQ motif containing GTPase activating protein 1)
- KAT6A (lysine acetyltransferase 6A)
- KDM2A (lysine demethylase 2A)
- KMT2D (lysine methyltransferase 2D)
- LATS1 (large tumor suppressor kinase 1)
- LINC01347 (long independently transcribed non-coding RNA 1347)
- LTB4R2 (leukotriene B4 receptor 2)
- MAP3K1 (mitogen-activated protein kinase kinase kinase 1)
- MBNL1 (muscleblind like splicing regulator 1)
- MCL1 (MCL1 apoptosis regulator, BCL2 family member)
- MED1 (mediator complex subunit 1)
- MED12 (mediator complex subunit 12)
- MED13L (mediator complex subunit 13L)
- MIDEAS (mitotic deacetylase associated SANT domain protein)
- MSL2 (MSL complex subunit 2)
- MYO9B (myosin IXB)
- NAP1L4P1 (nucleosome assembly protein 1 like 4 pseudogene 1)
- NCOA3 (nuclear receptor coactivator 3)
- NDE1 (nudE neurodevelopment protein 1)
- NFKB1 (nuclear factor kappa B subunit 1)
- NIN (ninein)
- NIPBL (NIPBL cohesin loading factor)
- NONOP2 (non-POU domain containing, octamer-binding pseudogene 2)
- NUP153 (nucleoporin 153)
- OGT (O-linked N-acetylglucosamine (GlcNAc) transferase)
- OTULIN (OTU deubiquitinase with linear linkage specificity)
- PHB1P9 (PHB1 pseudogene 9)
- PTBP3 (polypyrimidine tract binding protein 3)
- PTPN22 (protein tyrosine phosphatase non-receptor type 22)
- RBL1 (RB transcriptional corepressor like 1)
- RCOR1 (REST corepressor 1)
- REL (REL proto-oncogene, NF-kB subunit)
- RELT (RELT TNF receptor)
- RGS17P1 (regulator of G protein signaling 17 pseudogene 1)
- RNF169 (ring finger protein 169)
- RNF213 (ring finger protein 213)
- RUNX1 (RUNX family transcription factor 1)
- SENP1 (SUMO specific peptidase 1)
- SERTAD2 (SERTA domain containing 2)
- SETD2 (SET domain containing 2, histone lysine methyltransferase)
- SF3B1 (splicing factor 3b subunit 1)
- SIN3A (SIN3 transcription regulator family member A)
- SLC7A6 (solute carrier family 7 member 6)
- SMCHD1 (structural maintenance of chromosomes flexible hinge domain containing 1)
- SMCR8 (SMCR8-C9orf72 complex subunit)
- SMG1 (SMG1 nonsense mediated mRNA decay associated PI3K related kinase)
- SON (SON DNA and RNA binding protein)
- SP1 (Sp1 transcription factor)
- SPEN (spen family transcriptional repressor)
- SRSF2 (serine and arginine rich splicing factor 2)
- SSH2 (slingshot protein phosphatase 2)
- STK10 (serine/threonine kinase 10)
- STK17B (serine/threonine kinase 17b)
- STK4 (serine/threonine kinase 4)
- TATDN2P2 (TatD DNase domain containing 2 pseudogene 2)
- TEP1 (telomerase associated protein 1)
- TET2 (tet methylcytosine dioxygenase 2)
- TET3 (tet methylcytosine dioxygenase 3)
- TLR6 (toll like receptor 6)
- TOPBP1 (DNA topoisomerase II binding protein 1)
- TRAPPC10 (trafficking protein particle complex subunit 10)
- TRRAP (transformation/transcription domain associated protein)
- TSSK4 (testis specific serine kinase 4)
- ZBTB40 (zinc finger and BTB domain containing 40)
- ZFC3H1 (zinc finger C3H1-type containing)
- ZNF217 (zinc finger protein 217)
- ZNF800 (zinc finger protein 800)
